# MP:0002429 abnormal blood cell morphology/development

Organism: Mus musculus
Source: Enrichr library MGI Mammalian Phenotype 2017
Set type: genes associated with a phenotype

Genes (21):
- Kmt2a (lysine (K)-specific methyltransferase 2A)
- Ube2i (ubiquitin-conjugating enzyme E2I)
- Smap1 (small ArfGAP 1)
- Pknox1 (Pbx/knotted 1 homeobox)
- Dlc1 (deleted in liver cancer 1)
- Csf1r (colony stimulating factor 1 receptor)
- Bcl6b (B cell CLL/lymphoma 6, member B)
- Gata2 (GATA binding protein 2)
- Lbr (lamin B receptor)
- Bcl6 (B cell leukemia/lymphoma 6)
- Asxl1 (ASXL transcriptional regulator 1)
- Socs3 (suppressor of cytokine signaling 3)
- Krt1 (keratin 1)
- Smarca4 (SWI/SNF related, matrix associated, actin dependent regulator of chromatin, subfamily a, member 4)
- Casp8 (caspase 8)
- Spi1 (Spi-1 proto-oncogene)
- Lig1 (ligase I, DNA, ATP-dependent)
- Chd2 (chromodomain helicase DNA binding protein 2)
- Spp1 (secreted phosphoprotein 1)
- Tpmt (thiopurine methyltransferase)
- Tcf3 (transcription factor 3)
